Organism: Mus musculus
Source: Alliance of Genome Resources curated wild-type expression
Aspect: anatomical structure

Genes expressed here (13):
- Eng (endoglin): (TS19, immunohistochemistry) PMID:33373688; (TS21, immunohistochemistry) PMID:33373688; 1 more
- Gja4 (gap junction protein, alpha 4): (TS22, immunohistochemistry) PMID:10842360
- H19 (H19, imprinted maternally expressed transcript): (TS22, RNA in situ) PMID:31678627; (TS20, RNA in situ) PMID:31678627
- Irx5 (Iroquois homeobox 5): (TS21, RNA in situ) PMID:11118473; (TS19, RNA in situ) PMID:10926765
- Itga6 (integrin alpha 6): (TS26, immunohistochemistry) PMID:9019241
- Kdr (kinase insert domain protein receptor): (TS20, RNA in situ) PMID:8287798
- Notch1 (notch 1): (TS21, immunohistochemistry) PMID:17685488; (TS19, immunohistochemistry) PMID:17685488
- Npr3 (natriuretic peptide receptor 3): (TS22, knock-in reporter) PMID:27056912; (TS20, RNA in situ) PMID:27056912; 2 more
- Nrg1 (neuregulin 1): (TS23, RNA in situ) PMID:9342050; (TS26, RNA in situ) PMID:9342050
- Nrp1 (neuropilin 1): (TS20, immunohistochemistry) PMID:8575331
- Pecam1 (platelet/endothelial cell adhesion molecule 1): (TS20, immunohistochemistry) PMID:33913477; (TS19, immunohistochemistry) PMID:33373688; 3 more
- Tbx20 (T-box 20): (TS22, RNA in situ) PMID:10940636
- Tll1 (tolloid-like): (TS21, RNA in situ) PMID:10331975

Structure: right ventricle endocardial lining
Identifier: EMAPA:17341
Parent terms: is a ventricle endocardial lining; part of heart right ventricle
